Set: Catecholaminergic polymorphic ventricular tachycardia ORPHA:3286
Species: Homo sapiens
Database: Enrichr library Orphanet Augmented 2021
Set type: genes associated with a disease
Resource: http://www.orphadata.org/

Genes (107):
ACTN2, ADCY2, ADCY5, ADCYAP1R1, ADGRB3, ADGRL3, AKAP6, AMER2, ANK2, ANK3, AQP4, ARHGEF9, ASTN1, ATP1A2, ATP1B2, CADM2, CADPS, CALM1, CALM2, CALM3, CAMK2A, CAMK2B, CAMTA1, CASQ2, CDH20,
CLASP2, CLSTN2, CLVS2, CSRNP3, CTNNA3, DCLK1, DLG2, DUSP26, DYNC1I1, ERBB4, ESRRG, FAM107A, FAM13C, FGF12, FILIP1, GABRA4, GABRB2, GALNT17, GRIN2A, GRM1, GUCY1A2, HCN1, HHATL, HMGCLL1, KALRN,
KCNA4, KIF1B, LDB3, LRRC3B, LRRTM3, MAGI2, MAPK4, MTURN, MYH7, MYL3, MYOZ2, NDUFA5, NKAIN2, NRXN1, NTRK3, NUDT3, OPCML, PAIP2B, PDE4DIP, PLCXD3, PLN, PLP1, PMP2, PPP1R12B, PREPL,
PTPN5, RAB3C, RAB9B, RALYL, RBFOX1, RCAN2, REEP1, RGS7BP, RUNX1T1, RXRG, RYR2, SCN2B, SCN3B, SEC14L5, SHISA6, SLC6A1, SMPX, SMYD1, SNAP91, SORBS1, SPARCL1, SPHKAP, STAU2, SYNDIG1, SYNPR,
TECRL, TNNI3K, TRDN, TRIL, UBE2QL1, VWC2, ZYG11B
